RUBCNL
Homo sapiens, miEAA, miRTarBase mature

microRNAs (23):
- hsa-miR-6879-5p
- hsa-miR-4632-5p
- hsa-miR-7113-5p
- hsa-miR-7843-5p
- hsa-miR-30b-5p
- hsa-miR-1257
- hsa-miR-6840-3p
- hsa-miR-30c-5p
- hsa-miR-1296-5p
- hsa-miR-6716-5p
- hsa-miR-30d-5p
- hsa-miR-335-5p
- hsa-miR-2909
- hsa-miR-1915-3p
- hsa-miR-6735-5p
- hsa-miR-4436b-3p
- hsa-miR-30e-5p
- hsa-miR-30a-5p
- hsa-miR-4253
- hsa-miR-6862-5p
- hsa-miR-6764-5p
- hsa-miR-4726-3p
- hsa-miR-4761-3p
